Organism: Homo sapiens
Source: Harmonizome dataset CCLE Cell Line Proteomics
Set type: cell line
Association: gene-cell line associations by differential expression of genes across cell lines
Measurement: protein expression by mass spectrometry

Genes (338):
RMND1, NSMCE1, TMA16, CLU, PLXNA2, AP1G2, NOM1, RLIG1, MRS2, ANXA3, RAB12, CDK5RAP1, ZC3H14, SKA1, RFC2, DNAJC15, SPRR1B, TMBIM6, RPL22, CKMT1A, SUV39H1, CFAP97, MAGEC2, DEK, IRF5,
RPL7L1, BHMT, ATP6V0A2, RILP, FANCD2, VMA21, FAM8A1, VPS28, RTEL1, SLC5A3, APPL1, OTUD6B, NOP16, KLHL22, TAMM41, SMYD4, H1-4, RGS10, GLB1L2, CPA4, RPRD2, MOCS2, SMC1A, SMURF1, XRCC5,
PSRC1, SPG11, PPP5C, EFNA1, GNB4, PRKACA, SDR39U1, RASSF1, EHMT1, AMIGO2, HMOX1, RAPGEF6, MCU, METAP2, TMED10, SLC35A3, TNIK, SH3KBP1, RNF6, PRKCE, DGS2, SQOR, SKA3, MAP4, DTX2,
ABCD4, ZXDC, RPF2, MPC1, ZNF638, GRK2, ABCB4, P4HTM, MAN1A2, SLC7A6OS, MOCOS, MRPS22, C2orf76, SRBD1, GPRIN3, ZNF148, MED11, KDM2A, KIF1A, NR2F2, TUT1, SF3A3, CD46, ETV6, CYC1,
ARHGAP30, MRPS12, XPA, PEX6, PAGR1, NGDN, TXNL4A, DDX28, TRPM7, KRT75, SLC35A1, HOOK1, WDR87, LBR, C2orf69, ATP2A2, UTP4, GGCT, EMC2, GATA2, ATP11C, MLXIP, ING2, MAP7D1, TRAM1,
FCHO1, TOMM40L, ARRB2, SDF2L1, PRR11, CIAPIN1, CDC37L1, AP2A1, TXNDC17, TPM1, RRAGC, GRAMD1B, HSPA5, MED9, TPRKB, B3GLCT, FIG4, ISOC1, SOX9, PPP1R13L, NCBP1, MLF1, GEMIN6, CTSD, ASCC2,
UPF1, STK32C, STK36, UBE4A, TNIP2, ETHE1, RAB6C, MYL12A, DLG3, CENPP, RHPN2, KRT7, PTPN12, PLS1, NUBP1, TYW3, SIN3A, PXMP2, RCC2, PRDM15, THUMPD2, PLA2G15, EEF1A1P5, POLR2G, PTGES2,
RAB11A, RPS14, INPP5A, PEX26, RAB11FIP2, VPS52, DDX39A, PARN, SYTL1, MPG, ACTL8, PLG, RAB4B, ENGASE, POLR2M, NSF, AUTS2, ATP2A3, PGK1, NEFM, DLAT, BRK1, RGN, CAV1, RIOX2,
STK26, PPIL4, RNF157, COL2A1, SH2D4A, COX5A, FBXO3, FOXRED2, FIP1L1, TK1, CSN1S1, CCDC47, SEPTIN2, HDHD5, PKP3, ZNF22, RPL6, DHTKD1, HTATSF1, TCTN2, TFPI, CSN2, ARPC5, GLRX5, HMGB1,
DHX16, DHCR24, PDCD4, NUDT12, UBA3, MYO1C, ZNF451, RFC4, SLC6A6, LIN28B, BRAP, TMEM41A, DENND1A, PAPSS2, TNPO2, CCAR1, GON7, TBC1D15, PALM2AKAP2, KPNA1, TMBIM1, PREB, GRAMD4, HPCAL4, PSMA5,
STIM2, KLF4, SEC13, UGDH, CAMK2G, TUBGCP3, H2AZ2, DCDC1, ATE1, POLG2, TMEM168, MANSC1, MISP, BSDC1, SULT1A3, LIMK1, GPR108, LGALS8, HIP1R, PSIP1, PRMT7, MCL1, ERMP1, SPAG5, OTUD4,
ATP1A1, NUDT22, NUS1P3, JADE3, NCALD, RCAN1, KDM6B, GPATCH8, NXF1, CAVIN2, TDRD7, CDK1, ANXA5, MYLK, MGAT1, CEP43, FBXO4, WDCP, MICU1, SCAF4, S100P, ALKBH2, B4GALT7, ORC6, CLASRP,
PGAM5, ESRP2, SEC31A, PPP1CB, NUP160, DROSHA, PPFIA1, PRUNE2, TMED5, RRS1, ABHD4, HELLS, RPL29, KRT3, DHRS7B, AHR, ORC3, SBDS, PPIA, MRTO4, PSMB7, ALDH1L2, CDV3, HSPA9, MAPK14,
STEAP3, AP1M2, LPCAT1, BAHD1, PPP1R2, ANXA8, CACNA2D1, ARL1, ALG10, KANK4, VIRMA, MAK16, RAPGEF2

Set: COLO829_SKIN
Cutaneous Melanoma cell line (Cancer Cell Line Encyclopedia)
Link: https://depmap.org/portal/cell_line/COLO829_SKIN
